Organism: Homo sapiens
Source: Orphanet rare diseases and associated genes

Associated genes (1):
- AGPAT2 (1-acylglycerol-3-phosphate O-acyltransferase 2): disease-causing germline mutation(s), PMID:20301391

Disease: Congenital generalized lipodystrophy type 1
Identifier: ORPHA:696189
Parent terms: is a Congenital generalized lipodystrophy
